Organism: Homo sapiens
Source: miEAA, GO Annotations indirect mature

microRNAs (62):
- hsa-miR-1228-3p
- hsa-miR-1228-5p
- hsa-miR-125a-3p
- hsa-miR-1273h-5p
- hsa-miR-1288-5p
- hsa-miR-149-3p
- hsa-miR-212-5p
- hsa-miR-26b-5p
- hsa-miR-30b-3p
- hsa-miR-30c-1-3p
- hsa-miR-30c-2-3p
- hsa-miR-3122
- hsa-miR-3189-3p
- hsa-miR-3622a-3p
- hsa-miR-3622b-3p
- hsa-miR-3663-5p
- hsa-miR-3667-3p
- hsa-miR-3689a-3p
- hsa-miR-3689b-3p
- hsa-miR-3689c
- hsa-miR-378a-5p
- hsa-miR-383-3p
- hsa-miR-3913-5p
- hsa-miR-3934-5p
- hsa-miR-4486
- hsa-miR-4505
- hsa-miR-450a-1-3p
- hsa-miR-4691-5p
- hsa-miR-4701-5p
- hsa-miR-4728-5p
- hsa-miR-4735-5p
- hsa-miR-4757-5p
- hsa-miR-4794
- hsa-miR-485-5p
- hsa-miR-5193
- hsa-miR-5787
- hsa-miR-6131
- hsa-miR-6513-5p
- hsa-miR-660-3p
- hsa-miR-664a-5p
- hsa-miR-6734-3p
- hsa-miR-6744-3p
- hsa-miR-6749-3p
- hsa-miR-6765-3p
- hsa-miR-6778-3p
- hsa-miR-6779-5p
- hsa-miR-6780a-5p
- hsa-miR-6785-5p
- hsa-miR-6788-5p
- hsa-miR-6790-3p
- hsa-miR-6792-3p
- hsa-miR-6799-5p
- hsa-miR-6821-3p
- hsa-miR-6843-3p
- hsa-miR-6848-3p
- hsa-miR-6878-3p
- hsa-miR-6883-5p
- hsa-miR-6884-5p
- hsa-miR-7106-5p
- hsa-miR-7112-5p
- hsa-miR-764
- hsa-miR-887-5p

microRNA set: ncRNA processing (GO:0034470)
